# combined or isolated pituitary hormone deficiency 8

Organism: Drosophila melanogaster
Source: Alliance of Genome Resources disease annotations
Evidence codes: IEA electronic annotation

A combined pituitary hormone deficiency that has material basis in heterozygous mutation in the ROBO1 gene on chromosome 3p12.

Associated genes (3):
- robo1 (roundabout 1): implicated via orthology, IEA based on ROBO1 (Hsa)
- robo2 (roundabout 2): implicated via orthology, IEA based on ROBO1 (Hsa)
- robo3 (roundabout 3): implicated via orthology, IEA based on ROBO1 (Hsa)

Identifier: DOID:0061018
Synonyms: Combined Pituitary Hormone Deficiency 8; CPHD8
Parent terms: is a autosomal dominant disease; is a combined pituitary hormone deficiency
